Compound: PD091213
Species: Homo sapiens
Database: Probes & Drugs

Targets (4):
- OPRD1 (opioid receptor delta 1): cellular pActivity 5.54
- OPRK1 (opioid receptor kappa 1): cellular pActivity 6.76
- OPRL1 (opioid related nociceptin receptor 1): cellular pActivity 9.1
- OPRM1 (opioid receptor mu 1): cellular pActivity 6.62
